GO term: methionine adenosyltransferase activity
Species: Candida albicans SC5314
Database: Gene Ontology annotations
Description: Catalysis of the reaction: ATP + L-methionine + H2O = phosphate + diphosphate + S-adenosyl-L-methionine.
Identifier: GO:0004478
Parent terms: is a transferase activity, transferring alkyl or aryl (other than methyl) groups
Aspect: molecular function
Evidence codes: IBA biological aspect of ancestor; NAS non-traceable author statement

Genes annotated directly (1):
- SAM2 (methionine adenosyltransferase): enables, NAS PMID:12782322; IBA
